Organism: Canis lupus familiaris
Source: Gene Ontology annotations
Aspect: biological process
Evidence codes: IBA biological aspect of ancestor; IEA electronic annotation

Genes annotated directly (1):
- ELOVL6: involved in, IEA

Genes annotated directly: involved in, IBA; IEA (6):
ELOVL1, ELOVL2, ELOVL7, ELOVL4, ELOVL5, ELOVL3

GO term: fatty acid elongation, monounsaturated fatty acid
Elongation of a fatty acid chain into which one C-C double bond has been introduced.
Identifier: GO:0034625
Parent terms: is a fatty acid elongation, unsaturated fatty acid
